Set: regulation of interleukin-6 production
Species: Homo sapiens
Database: Harmonizome dataset GO Biological Process Annotations 2025
Description: Any process that modulates the frequency, rate, or extent of interleukin-6 production. (Gene Ontology, GO_0032675)
Link: http://amigo.geneontology.org/amigo/term/GO:0032675
Set type: biological process
Association: gene-biological process associations from curated gene annotations
Measurement: association by literature curation

Genes (115):
- TLR7 (toll like receptor 7)
- IL6 (interleukin 6)
- FOXJ1 (forkhead box J1)
- RIGI (RNA sensor RIG-I)
- LILRB2 (leukocyte immunoglobulin like receptor B2)
- AIF1 (allograft inflammatory factor 1)
- IRAK3 (interleukin 1 receptor associated kinase 3)
- NMBR (neuromedin B receptor)
- TWIST1 (twist family bHLH transcription factor 1)
- CARD9 (caspase recruitment domain family member 9)
- C1QTNF4 (C1q and TNF related 4)
- PTPN22 (protein tyrosine phosphatase non-receptor type 22)
- NLRC3 (NLR family CARD domain containing 3)
- C1QTNF3 (C1q and TNF related 3)
- DEFB124 (defensin beta 124)
- LILRA5 (leukocyte immunoglobulin like receptor A5)
- LILRB4 (leukocyte immunoglobulin like receptor B4)
- AFAP1L2 (actin filament associated protein 1 like 2)
- NOD2 (nucleotide binding oligomerization domain containing 2)
- GHSR (growth hormone secretagogue receptor)
- SPHK2 (sphingosine kinase 2)
- TLR2 (toll like receptor 2)
- TLR3 (toll like receptor 3)
- ISL1 (ISL LIM homeobox 1)
- TREM2 (triggering receptor expressed on myeloid cells 2)
- SYT12 (synaptotagmin 12)
- HYAL2 (hyaluronidase 2)
- SLAMF1 (signaling lymphocytic activation molecule family member 1)
- SCIMP (SLP adaptor and CSK interacting membrane protein)
- SELENOS (selenoprotein S)
- RELA (RELA proto-oncogene, NF-kB subunit)
- GBA1 (glucosylceramidase beta 1)
- NANOS2 (nanos C2HC-type zinc finger 2)
- POU2F2 (POU class 2 homeobox 2)
- APP (amyloid beta precursor protein)
- RAB7B (RAB7B, member RAS oncogene family)
- EOLA1 (endothelium and lymphocyte associated ASCH domain 1)
- TLR6 (toll like receptor 6)
- IL1A (interleukin 1 alpha)
- IL17F (interleukin 17F)
- SIGLEC16 (sialic acid binding Ig like lectin 16 (gene/pseudogene))
- IL10 (interleukin 10)
- C5AR2 (complement C5a receptor 2)
- IL33 (interleukin 33)
- HLA-B (major histocompatibility complex, class I, B)
- CYBA (cytochrome b-245 alpha chain)
- EREG (epiregulin)
- LGALS9 (galectin 9)
- F2R (coagulation factor II thrombin receptor)
- CD47 (CD47 molecule)
- TLR9 (toll like receptor 9)
- ORM1 (orosomucoid 1)
- TNFAIP3 (TNF alpha induced protein 3)
- MAVS (mitochondrial antiviral signaling protein)
- NCKAP1L (NCK associated protein 1 like)
- TLR8 (toll like receptor 8)
- LEP (leptin)
- IL6R (interleukin 6 receptor)
- MAPKAPK2 (MAPK activated protein kinase 2)
- MYD88 (MYD88 innate immune signal transduction adaptor)
- XBP1 (X-box binding protein 1)
- WNT5A (Wnt family member 5A)
- PLCG2 (phospholipase C gamma 2)
- TGFB1 (transforming growth factor beta 1)
- IL17RA (interleukin 17 receptor A)
- CD200 (CD200 molecule)
- HMGB1 (high mobility group box 1)
- INAVA (innate immunity activator)
- BSG (basigin (Ok blood group))
- IL37 (interleukin 37)
- SYK (spleen associated tyrosine kinase)
- CX3CL1 (C-X3-C motif chemokine ligand 1)
- ARRB1 (arrestin beta 1)
- ARHGEF2 (Rho/Rac guanine nucleotide exchange factor 2)
- NLRP12 (NLR family pyrin domain containing 12)
- STAT3 (signal transducer and activator of transcription 3)
- GHRL (ghrelin and obestatin prepropeptide)
- SIRPA (signal regulatory protein alpha)
- PYCARD (PYD and CARD domain containing)
- GAS6 (growth arrest specific 6)
- HSPD1 (heat shock protein family D (Hsp60) member 1)
- BCL10 (BCL10 immune signaling adaptor)
- TNFSF4 (TNF superfamily member 4)
- AKIRIN2 (akirin 2)
- TSLP (thymic stromal lymphopoietin)
- PRG2 (proteoglycan 2, pro eosinophil major basic protein)
- ZC3H12A (zinc finger CCCH-type containing 12A)
- TLR1 (toll like receptor 1)
- POU2AF1 (POU class 2 homeobox associating factor 1)
- F2RL1 (F2R like trypsin receptor 1)
- IL1B (interleukin 1 beta)
- ELF4 (E74 like ETS transcription factor 4)
- TNF (tumor necrosis factor)
- MAPK13 (mitogen-activated protein kinase 13)
- CD200R1 (CD200 receptor 1)
- BPI (bactericidal permeability increasing protein)
- IL17D (interleukin 17D)
- IFIH1 (interferon induced with helicase C domain 1)
- TMEM106A (transmembrane protein 106A)
- SETD4 (SET domain containing 4)
- TLR4 (toll like receptor 4)
- DHX9 (DExH-box helicase 9)
- IFNG (interferon gamma)
- PTPN6 (protein tyrosine phosphatase non-receptor type 6)
- IL16 (interleukin 16)
- CD74 (CD74 molecule)
- NLRP10 (NLR family pyrin domain containing 10)
- LBP (lipopolysaccharide binding protein)
- TYROBP (transmembrane immune signaling adaptor TYROBP)
- AGER (advanced glycosylation end-product specific receptor)
- TIRAP (TIR domain containing adaptor protein)
- CLEC7A (C-type lectin domain containing 7A)
- GPNMB (glycoprotein nmb)
- LILRA2 (leukocyte immunoglobulin like receptor A2)
- LPL (lipoprotein lipase)
